# negative regulation of cholesterol metabolic process

Organism: Homo sapiens
Source: Gene Ontology annotations
Aspect: biological process
Evidence codes: IDA direct assay; IEA electronic annotation

Any process that decreases the rate, frequency, or extent of cholesterol metabolism, the chemical reactions and pathways involving cholesterol, cholest-5-en-3 beta-ol, the principal sterol of vertebrates and the precursor of many steroids, including bile acids and steroid hormones.

Genes annotated directly (3):
- MIR27B (microRNA 27b): involved in, IDA PMID:24608080
- CH25H (cholesterol 25-hydroxylase): involved in, IEA
- MIR27A (microRNA 27a): involved in, IDA (occurs in macrophage derived foam cell) PMID:24608080

Further genes annotated to more specific terms (12):
- APOE (apolipoprotein E)
- CHLSN (cholesin)
- ERLIN1 (ER lipid raft associated 1)
- ERLIN2 (ER lipid raft associated 2)
- INSIG1 (insulin induced gene 1)
- MARCHF6 (membrane associated ring-CH-type finger 6)
- MIR185 (microRNA 185)
- MIR30C1 (microRNA 30c-1)
- MIR342 (microRNA 342)
- MIR548P (microRNA 548p)
- MIR98 (microRNA 98)
- SCAP (SREBF chaperone)

Identifier: GO:0090206
Parent terms: is a negative regulation of steroid metabolic process; is a negative regulation of small molecule metabolic process; is a regulation of cholesterol metabolic process
Regulates: negatively regulates cholesterol metabolic process
Child terms with annotated genes: negative regulation of cholesterol biosynthetic process (12)
